# PD181453

Organism: Homo sapiens
Source: Probes & Drugs

Targets (5):
- CYP11B1 (cytochrome P450 family 11 subfamily B member 1): cellular pActivity 6.62
- CYP11B2 (cytochrome P450 family 11 subfamily B member 2): cellular pActivity 8.38
- CYP1A2 (cytochrome P450 family 1 subfamily A member 2): biochemical pActivity 7.08
- CYP2C9 (cytochrome P450 family 2 subfamily C member 9): biochemical pActivity 5.72
- CYP3A4 (cytochrome P450 family 3 subfamily A member 4): biochemical pActivity 5.72
